Organism: Homo sapiens
Source: ChEA3 tissue library, lung
Content: genes co-expressed with the factor in samples of this tissue

Co-expressed genes (300):
FGFR4 PIP4K2B SORBS3 DAB2IP NBL1 TLE5 LTBP4 LAMB2 CASKIN2 KANK2 RASL12 ZBTB4 SOD3 KLF13 ADD1 CTDSP2 ORMDL3 HSPA12B NFIX TGFBR2 CD81 TNS2 MGAT3 PCDHGC3 PLXND1
ARAP3 ACVRL1 PHF2 SYNPO ARHGEF17 ZBTB47 TBX4 NHERF2 PRX ZBTB22 PGAP3 TCF21 SKI TBX2 DCHS1 FIBIN CLEC14A SAP30L ILRUN TNNC1 CTIF WDTC1 DNAJB2 EFCC1 EPAS1
TEK PPP2CB SCN4B DGCR2 AXIN2 GDF10 TCAP TAOK2 RAB11FIP3 PBX2 CDH5 ROBO4 RPS6KA2 TMEM63B NUCB1 EHD2 ARL8A TIMP2 ERBB2 CTDSP1 HEG1 TMEM47 TNS1 NDST1 MAPK3
GRK5 FBLN5 RBPMS CLEC3B RAB5C ZMIZ1 STARD3 C1orf115 FOXO4 TIMP3 FAM162B RAB5B AQP1 RAMP2 PTH1R ADCY6 ADGRA2 PTPN21 PCGF2 AOC3 GATA6 TOM1L2 CYS1 PCDH12 GPIHBP1
MYH10 MLLT1 TRIM8 SEMA3G B4GAT1 SLC25A23 PKD2 HYAL2 EDNRB FZD1 FKBP8 SLIT3 CD93 MTARC2 GRB7 ZNF358 CYYR1 ADAMTS8 PLPP3 PLEKHM2 HDAC7 FBLN1 ARHGEF40 ENG MSL1
HDAC11 DAAM2 CABLES1 LDB2 PPP1R12C C1QTNF5 PCDHGB7 VEGFB EPB41L2 SLC1A1 NMUR2 GJC2 RASIP1 CTSF ARHGAP31 ACE NKD1 CBX7 A2M TEF TLE2 KRT223P EDNRA FBXW4 NYNRIN
BCL2L2 ATOH8 CAMKK2 CNOT12 CYBRD1 PSMD3 TK2 GLIS2 ARHGAP23 SNX33 RTL5 CSRP1 ADGRL2 CDIPT LBH PRELP TBC1D2B MRC2 PTPRB MYO1C CHRDL1 RGL1 ADH1B LHFPL6 APP
CCDC85A RUSF1 GNA11 UBXN6 RBMS2 EGFL6 RIPOR1 CPNE2 MAOB CIC MLLT6 USF2 PDGFRB HDAC5 SPNS2 SREBF2 TMEM94 RARA PTOV1 AP2A2 MID1IP1 CACNA2D2 ZCCHC14 NXPH3 CD34
H6PD VIPR1 DLC1 MMRN2 VEGFD SCARB2 NDN FZD4 TNFSF12 SVEP1 ANOS1 CGNL1 ARHGEF2 AC255361.1 PTPRM ITGA8 NEO1 NOP53 C1QTNF7 PSKH1 LRP1 ERG AEBP1 TPRG1L MATN3
ARHGEF15 IGSF10 NPR1 SPARCL1 CSN3 FYCO1 SRF WFS1 VASH1 FKBP9 RAI2 NES SUSD2 SH3D19 GALNT18 WWC3 KCNK3 ARVCF SNX1 IL11RA SLC12A4 KIF1C TSPAN9 DTX3 FOXF2
MYRF KDR ZC3H7B NR2F1 CD151 ZMYND11 ASAP3 EXOC3L1 DOCK6 GPC3 MAMDC2 C14orf132 FHL1 TLX3 CHMP4B CAVIN1 LDB1 TSPAN12 COL5A3 SEMA3B GIMAP8 ADARB1 PODN NUDT16 CTSO
IL1R1 KIF13B TBX5 TMEM119 DPT SLC35E2B NPNT HIP1 TNXB COL6A6 CCM2L GORASP1 TPPP ABCA8 PAPSS2 GUCD1 CRTAP ZNF362 RERE STAT6 SSTR1 SMAD6 LIFR C6orf89 BCAM

Transcription factor: THRA (thyroid hormone receptor alpha)
